Set: hsa-miR-4441
Species: Homo sapiens
Database: Harmonizome dataset TargetScan Predicted Nonconserved microRNA Targets
Link: http://www.targetscan.org/cgi-bin/targetscan/vert_70/targetscan.cgi?mirg=hsa-miR-4441
Set type: microRNA
Association: target gene-microRNA associations predicted using nonconserved miRNA seed sequences
Measurement: association by computational motif search

Genes (784):
KBTBD12, CXCL6, PPM1L, PPM1J, FGFBP2, KDM4E, TBC1D8B, MSI2, ACE2, CDK12, CFLAR, GANC, C19orf84, TMEM253, LVRN, SYN2, ARHGEF11, SPINT3, GABRA4, CAMSAP1, MITF, CHRNG, SYNJ2, MDGA2, MRPL15,
PTPRA, IL22RA2, PRPH2, PPBP, SEC14L3, EGR2, NIBAN2, FANCC, RAP2B, SGCZ, HTR3C, SPRR2A, PHACTR4, HHIP, SPRR2E, GNPAT, SPRR2D, NR1D2, OMG, SPRR2B, SPRR2F, SULT1C2, BEND4, LAS1L, UBL3,
CREB3, SNX15, ZNF71, BRAP, KIAA1671, MYRF, CES3, ERAL1, PTPN20, WDFY3, ZYG11B, DDX6, PIGZ, CEP68, CHRNA1, ZFY, SEM1, SHOX, ZNF385A, ATP8A1, DCAF8, APPL1, CAPZB, C3orf18, KCTD7,
KRT79, TRMT10B, TMEM80, S100A10, CCDC159, RPL36, SARS1, EDEM1, HADHA, NDUFAF4, KCNJ3, RPS24, EVC, TNIP3, ARGFX, TMEM50B, ME2, NEUROD4, SIGLEC15, SERPINB5, SAMD9L, NYNRIN, VPS13A, DGUOK, GTF2H3,
RAB3D, MCM3, ASB1, TMEM138, PNPLA1, ARMC5, SPATA2L, PRKCG, ARSD, COG2, MMP19, C22orf46P, YAF2, ARHGAP31, LEPR, CCL22, HNRNPF, PCID2, NCCRP1, SLC25A39, SOAT1, FAM222B, DIO1, CEP55, TPP1,
SLC35F6, CCDC43, RIBC1, EXD2, ASPRV1, PSD4, EEF1AKMT3, TRIOBP, DCP1A, VEGFA, FHL3, MSX1, ARL6IP1, TTC21B, EPN3, SYNPO2, GLS2, SCUBE1, ADGRG5, FNBP4, FAM234B, GRHL3, CEP170B, GPX3, MOSPD3,
LYRM4, PPEF1, TAP2, RPH3A, IDO2, RNF170, DSC2, CD79A, ZSWIM1, FBXO10, BRIP1, NRIP2, STS, PDK2, ATP6V0D1, SHISAL1, RHBDF1, ZNRF3, DES, CEP170, SPOP, USP30, KCNS2, APCDD1L, PITPNA,
PTPN6, FSTL3, KRTAP5-2, NAT16, ZNF444, KRTAP5-10, CDAN1, VWA5A, RFC3, FOCAD, REEP4, WFDC10B, JRK, VEGFB, C22orf15, ALDH5A1, IQCC, CDPF1, OSTM1, PHF8, INAFM1, CHMP1A, LYPD1, USB1, WASL,
CCR2, RAB1B, HEATR9, DIXDC1, SLC22A14, DNAI2, SIX5, COX4I2, GRHL2, RTL3, HMGXB3, PLD6, NKX2-5, B4GALNT1, BCL2L1, SAMD12, PDXP, GNAL, SLC37A4, MAP2K3, DNAJC12, PLEKHF2, SLC18B1, PTGIS, MFRP,
FBXW8, QKI, HSFY1, IRS2, SACK1A, PLCXD1, BTF3L4, LTA, LCMT1, BTBD9, BOD1, CEP76, ST6GALNAC4, GRIN2D, FAAH, ABCC4, CD99, PI16, ZNF202, PRSS16, PRKRIP1, SHKBP1, TPMT, LBH, TBL2,
IQSEC1, LRRC10B, ABHD14A, SREBF1, PSCA, FIMP1, POP1, MBD1, FGFRL1, SERPING1, CRX, GRWD1, C10orf67, KBTBD13, HSFY2, SNX19, STOX1, LOC401052, LRTM2, KLF6, HDLBP, FBH1, RFFL, PLA1A, ERICH3,
ATAT1, GTF2F1, NGB, NIPAL4, LRRC10, CCDC57, PRR34, ATRNL1, RANGAP1, CRTAP, POLD4, ITGA3, TTC1, SPEG, LACC1, GLRA4, SPP1, AGTRAP, KIRREL2, DYNC2LI1, LRRC55, ZNF469, LAG3, EGLN3, KCNK15,
MYLK4, MSL1, CTSB, DDB1, PCSK2, REXO1L1P, MAPK3, RANBP6, CAMK1G, TRIM15, ADGRE5, INSM2, ADORA1, KRT6C, VSTM2L, NEBL, HTR3E, OGT, ADRA2B, PHF14, NT5DC3, HERC3, POTEF, SCN4A, PGAM1,
PLCH1, TMEM200B, ATP6AP1, TRAK1, ZNF474, MXRA7, NCKAP5L, HS3ST5, DOHH, ABTB3, CD151, LBP, MYO6, DRC4, NR2C2, PDS5B, GTSF1, TRIB1, ADAM19, MYO3B, RAB36, KCNE1, SH3GL1, ZNF185, SLITRK4,
C1RL, ERC1, ZNF862, KICS2, C2orf72, FAIM2, NRXN1, FAM133B, SP2, PKHD1, GCSAM, EFS, TNNT3, DIPK2A, MGAT1, TCOF1, L1CAM, CMTM7, ESS2, GPC4, MADCAM1, BBS1, TIFAB, NARS2, FOXL2,
DNM2, CRHR1, ZNF317, RPS23, ZNF326, SLC6A6, C2CD4B, UFL1, TMPRSS11D, ZNF747, ZNF362, ZFR2, SMCO3, CHTOP, SLAMF6, SLC6A17, GLYAT, KRT20, GYPE, SORCS2, SLC6A16, FCHO1, WDR7, NOX1, SLC9A8,
ESPN, BORCS5, NRAS, RUBCN, SURF4, ADNP2, FBXO7, LSP1, RPH3AL, GTF3C5, CPT1B, ATP1B4, KCNJ5, EXOC3L2, PCGF3, PDCD1, SOX21, SNX20, FAM234A, PSMD9, LPAR4, HMGA2, TTC28, C16orf90, HUS1,
STX17, TSLIG3B, TSPAN33, TOM1L2, ADPRS, CD300E, AGPAT4, MARS2, MXD1, MXD3, MMP17, DNAJC5G, DCSTAMP, PRMT5, DTX4, KRTAP10-9, SDHAF3, EFHD1, TSLP, NHLH2, ITGA5, JCHAIN, TRIB2, RSL1D1, ACSL1,
MPIG6B, CHST7, LCE1E, ZCCHC18, TXNDC16, OAS3, ADARB1, MPP3, IRF8, IL17RD, SH3BGRL3, FRMD6, MAP7D2, TNNI1, ASF1A, ZNF501, SLAMF1, POLR2F, SIRPD, NHLRC3, FAT2, GABRG2, PYGO2, SIX3, NEIL2,
RAPH1, SOD3, LITAF, BLOC1S3, HEYL, NXF1, NPTXR, MUC21, PADI2, TMEM106A, NOL12, ANKRD45, ECE2, BZW1, KLF9, SYT15, IL17D, HNRNPDL, EPHB1, SETD5, CNR2, DEAF1, ZNF585B, RNF135, PDE8B,
RASSF2, PRPF38B, LNPEP, NPLOC4, OTUB2, SNTB2, ARHGAP10, ITSN1, CLDN16, SPATA2, SMDT1, CD8A, MS4A15, TOR1A, PGAP2, FBXW7, PATE3, HIGD1A, ACSBG2, YWHAB, ZNF331, ZFP28, PARG, SYTL4, MTMR1,
GIT2, NBPF11, PTPA, NBPF15, FBXO36, ITPK1, GABRD, BBS4, SORT1, HS3ST2, ALG9, TMEM9B, RIOX2, NATD1, FAAP100, NCAN, TMEM53, TKFC, TMCC2, TFG, MED13L, MNT, KRTAP4-11, ABLIM2, CCDC85C,
VWA8, CBX1, AKT1, PEAR1, C3orf62, TRIM44, ZNF549, PHF21A, KNDC1, CLEC1A, ERCC6L2, ZNF558, GRN, SUMF2, FBN2, POLD3, IGLL1, COL8A2, DLGAP2, XKR5, EML4, HTR2A, PLVAP, ENSA, PPP1R1A,
CBARP, RAB3B, OPRK1, PHACTR2, DNMT3A, PDE7B, TFDP1, CLTA, PRAG1, ARFIP2, PDAP1, RBPJ, PPP2R3A, THAP3, CKM, WDR91, TMEM26, SBF2, KRTAP12-1, EIF4EBP2, MYL4, USP12, SLC20A2, KLK6, EN2,
IGLL5, PEF1, NR5A1, VPS72, PTP4A2, CDHR2, ABHD2, KRT72, CLTC, GLB1, TTI1, CAPN15, KRTAP12-2, FLRT2, ICE2, PABPC1L2A, DMC1, SPATA19, SNIP1, PPP1R26, FCER1G, UBXN8, CCDC40, ARB2A, FAM178B,
GPR65, RBBP8NL, SP140L, DIDO1, NUDT12, SEC31B, HEPHL1, CDON, C1orf56, NTSR1, HDGF, NR3C1, MCF2L, TRRAP, POLE, SMIM8, ODF4, MUC5B, MRPS11, MARCHF6, RNASE13, SPICE1, WSB2, LAMC3, ZDHHC9,
FRG2, ZNF782, RAD51B, DPF3, AMIGO2, FADS2, MCEMP1, NUTM2G, LRFN2, RBM20, KRT71, GABRB3, FLOT2, TADA2B, PABPC1L2B, PBOV1, ARHGEF28, PLAG1, RBM4B, FRG2C, MBP, SLC2A10, CCDC174, PABIR3, TMEM132D,
PLXNA4, ANKRD65, ST7L, SRGAP3, ARF3, MED8, VCL, NMNAT2, BTBD19, DUOX1, UGT2A1, KNCN, WASHC4, GIT1, KRT34, CARTPT, NME1, ZIC2, STARD3NL, CXXC1, PRKCQ, ACTR1B, RNF121, SLC4A5, JPH2,
KLK4, FER1L6, BCL11A, GSTCD, UGT2A2, ACTR3C, SPIB, PNLIPRP3, PTPN7, KEL, LBR, GABRA3, ALDH7A1, LRFN1, RBBP5, RIC8B, SH3PXD2A, HDC, RUNX1, EDAR, HSPB6, MICB, RNASEK, EIF2S3, SCN3B,
MAST3, OPA3, IL31, CACNG6, GLYATL1, SMG6, RIOK3, ACE, ARHGAP27, PSAPL1, TXNL4B, CEACAM6, LMNTD1, CEP41, SGSH, TSPYL5, EPS8L2, TSPYL1, ELMO2, SLC35D4, MIP, SART1, PRRT4, RNF41, PHKG2,
PLIN4, ALKBH1, MLPH, MICAL3, USH1G, CRYM, POU6F1, DLX3, STIM1, KLK5, CXCL12, RILPL2, CCT4, SMC6, ALG2, CAPNS2, MTNAP1, CEP57, ATG4B, SPATA12, C20orf96, UNKL, ADAP1, ASIC2, GLIPR1L2,
SPAST, GINS2, NUCB1, CD244, CYLD, ARRDC2, PACSIN1, BRCA1, CDK5R1
